microRNA set: ADRB1
Species: Homo sapiens
Database: miEAA, NPInter mature

microRNAs (31):
hsa-miR-106a-3p, hsa-miR-1226-3p, hsa-miR-1244, hsa-miR-137-3p, hsa-miR-155-3p, hsa-miR-16-1-3p, hsa-miR-199a-3p, hsa-miR-199b-3p, hsa-miR-218-1-3p, hsa-miR-25-3p, hsa-miR-3125, hsa-miR-3129-5p, hsa-miR-32-3p, hsa-miR-342-3p, hsa-miR-363-3p, hsa-miR-367-3p, hsa-miR-369-3p, hsa-miR-377-3p, hsa-miR-421, hsa-miR-507, hsa-miR-513b-5p, hsa-miR-520a-3p, hsa-miR-525-3p, hsa-miR-557, hsa-miR-562,
hsa-miR-577, hsa-miR-636, hsa-miR-767-3p, hsa-miR-890, hsa-miR-92a-1-5p, hsa-miR-92b-3p
